Organism: Homo sapiens
Source: miEAA, NPInter precursor

microRNAs (3):
- hsa-mir-181c
- hsa-mir-181d
- hsa-mir-30c-1

microRNA set: NONHSAG010516
